HSPA9 (Homo sapiens): relations recorded in MSigDB transcription factor motif sets

HSPA9 has its expression controlled by ATF2; ESRRA; HIF1A; JUN; MAFG; MAX; MYB; MYC; MYCN; MYOD1; NFE2; NFE2L1; NFE2L2; RORA; SF1; SP1; SREBF1.